L-aspartate transmembrane transport
Sus scrofa, Gene Ontology annotations

The directed movement of L-aspartate across a membrane by means of some agent such as a transporter or a pore.

Identifier: GO:0070778
Parent terms: is a aspartate transmembrane transport; is a L-alpha-amino acid transmembrane transport
Child terms with annotated genes: L-aspartate import across plasma membrane (5)
Aspect: biological process
Evidence codes: IBA biological aspect of ancestor; IEA electronic annotation

Genes annotated directly (1):
- SLC1A2 (solute carrier family 1 member 2): involved in, IBA; IEA

Genes annotated directly: involved in, IEA (8):
UCP2, SLC1A1, SLC25A13, SLC1A7, SLC1A3, SLC25A22, SLC1A6, SLC25A12

Further genes annotated to more specific terms (2):
SLC1A5, SLC1A4
